Gene list: GOBP_CELLULAR_RESPONSE_TO_COLD
Species: Homo sapiens
Database: MSigDB 2026.2.Hs, GO biological process
Description: cellular response to cold
Exact source: GO:0070417

Members (12):
- CIDEA (cell death inducing DFFA like effector a)
- DNAJC3 (DnaJ heat shock protein family (Hsp40) member C3)
- EIF2AK3 (eukaryotic translation initiation factor 2 alpha kinase 3)
- EIF2AK4 (eukaryotic translation initiation factor 2 alpha kinase 4)
- FOXO1 (forkhead box O1)
- NFKBIA (NFKB inhibitor alpha)
- RNF34 (ring finger protein 34)
- SAXO1 (stabilizer of axonemal microtubules 1)
- SCN11A (sodium voltage-gated channel alpha subunit 11)
- SLC9A1 (solute carrier family 9 member A1)
- TRPA1 (transient receptor potential cation channel subfamily A member 1)
- UCP1 (uncoupling protein 1)
